melanosome membrane
Xenopus tropicalis, Gene Ontology annotations

The lipid bilayer surrounding a melanosome.

Identifier: GO:0033162
Parent terms: is a pigment granule membrane; part of melanosome; part of chitosome
Aspect: cellular component
Evidence codes: IBA biological aspect of ancestor; IEA electronic annotation; ISS sequence or structural similarity

Genes annotated directly (3):
- mreg (melanoregulin): located in, ISS; IEA
- gpr143 (G protein-coupled receptor 143): located in, IEA | is active in, IBA
- abcb6 (ATP binding cassette subfamily B member 6 (LAN blood group)): located in, ISS; IEA

Genes annotated directly: located in, IEA (7):
- canx (calnexin)
- dct (dopachrome tautomerase)
- dtnbp1 (dystrobrevin binding protein 1)
- LOC100486242 (tyrosinase-like)
- LOC100492641 (tyrosinase-like)
- tyr (tyrosinase)
- tyrp1 (tyrosinase-related protein 1)

Genes annotated directly: is active in, IBA (4):
LOC100144286, oca2, gpr143l, slc45a2
